# nucleic acid binding

Organism: Pseudomonas aeruginosa PAO1
Source: Gene Ontology annotations
Aspect: molecular function
Further genes annotated only to more specific terms: 645
Evidence codes: IBA biological aspect of ancestor; IEA electronic annotation

Binding to a nucleic acid.

Genes annotated directly: enables, IEA (68):
- PA1045 (ATP-dependent DNA helicase DinG)
- sbcB (exonuclease I)
- rpsM (30S ribosomal protein S13)
- PA3142 (hypothetical protein)
- PA1938 (hypothetical protein)
- PA4617 (hypothetical protein)
- aspS (aspartate--tRNA ligase)
- rnt (ribonuclease T)
- rne (ribonuclease E)
- lysS (lysine--tRNA ligase)
- ruvC (crossover junction endodeoxyribonuclease RuvC)
- priA (primosome assembly protein PriA)
- PA3232 (DNA polymerase III subunit epsilon)
- rnd (ribonuclease D)
- recQ (ATP-dependent DNA helicase RecQ)
- PA3961 (ATP-dependent helicase)
- rnhA (ribonuclease HI)
- PA1116 (hypothetical protein)
- rhl (ATP-dependent RNA helicase RhlB)
- polA (DNA polymerase I)
- PA3466 (ATP-dependent RNA helicase)
- PA1575 (hypothetical protein)
- PA0669 (error-prone DNA polymerase)
- PA2106 (hypothetical protein)
- recG (ATP-dependent DNA helicase RecG)
- PA1960 (hypothetical protein)
- PA2179 (hypothetical protein)
- xseA (exodeoxyribonuclease VII large subunit)
- PA1678 (50S ribosomal protein L3 glutamine methyltransferase)
- cafA (cytoplasmic axial filament protein)
- infA (translation initiation factor IF-1)
- PA3868 (hypothetical protein)
- PA0428 (ATP-dependent RNA helicase)
- PA1866 (hypothetical protein)
- PA3048 (ribosomal RNA large subunit methyltransferase K/L)
- mutM (formamidopyrimidine-DNA glycosylase)
- PA2221 (hypothetical protein)
- PA0820 (hypothetical protein)
- dbpA (ATP-dependent RNA helicase DbpA)
- PA0257 (hypothetical protein)
- polB (DNA polymerase II)
- PA3950 (ATP-dependent RNA helicase)
- PA0987 (hypothetical protein)
- PA2735 (restriction-modification system protein)
- nusA (transcription elongation factor NusA)
- PA5201 (hypothetical protein)
- PA1865 (Fanconi-associated nuclease)
- PA4627 (16S rRNA methyltransferase)
- rnr (exoribonuclease R)
- PA0978 (hypothetical protein)
- rnhB (ribonuclease HII)
- dnaE (DNA polymerase III subunit alpha)
- PA3297 (ATP-dependent helicase)
- PA3019 (ABC transporter ATP-binding protein)
- rpsA (30S ribosomal protein S1)
- PA2840 (ATP-dependent RNA helicase)
- alaS (alanine--tRNA ligase)
- hemK (methyl transferase)
- rho (transcription termination factor Rho)
- recJ (single-stranded-DNA-specific exonuclease RecJ)
- rpsC (30S ribosomal protein S3)
- orn (oligoribonuclease)
- PA1327 (protease)
- mfd (transcription-repair coupling factor)
- pnp (polynucleotide phosphorylase)
- PA3272 (ATP-dependent DNA helicase)
- dnaQ (DNA polymerase III subunit epsilon)
- PA4424 (hypothetical protein)

Genes annotated directly: enables, IEA; IBA (5):
- PA0961 (cold-shock protein)
- PA1159 (cold-shock protein)
- PA0456 (cold-shock protein)
- cspA
- cspD (cold-shock protein CspD)

Identifier: GO:0003676
Parent terms: is a binding
Child terms with annotated genes: transcription regulatory region nucleic acid binding (229); DNA binding (553); RNA binding (125); annealing activity (3)
